Organism: Mus musculus
Source: PathWhiz, Enrichment Map gene sets
Note: members projected from human orthologs

Genes (8):
Gnaq Gnb1 Gng2 Hrh1 Itpr1 Nfkb1 Plcb1 Prkcb

Pathway: Bilastine H1-Antihistamine Action
Identifier: PW061119
